positive regulation of interleukin-1 beta production
Mus musculus, miEAA, miRPathDB GO Biological process mature

microRNAs (2):
mmu-miR-1943-5p, mmu-miR-369-5p
